# regulation of apoptotic process involved in outflow tract morphogenesis

Organism: Homo sapiens
Source: Gene Ontology annotations
Aspect: biological process
Evidence codes: IEA electronic annotation; ISS sequence or structural similarity

Any process that modulates the frequency, rate or extent of apoptotic process involved in outflow tract morphogenesis.

Genes annotated directly (1):
- TGFB2 (transforming growth factor beta 2): involved in, ISS; IEA

Identifier: GO:1902256
Parent terms: is a regulation of apoptotic process involved in development
Regulates: regulates apoptotic process involved in outflow tract morphogenesis
